Histiocytoid hemangioma
Homo sapiens, DisGeNET, curated associations

UMLS: C0205788
Class: Neoplastic Process

Associated genes (4):
- IDH1 (isocitrate dehydrogenase (NADP(+)) 1): score 0.30; CTD; 1 papers
- IDH2 (isocitrate dehydrogenase (NADP(+)) 2): score 0.30; CTD; 1 papers
- PTEN (phosphatase and tensin homolog): score 0.30; CTD; 1 papers
- YAP1 (Yes1 associated transcriptional regulator): score 0.30; CTD; 1 papers
